Cholesterol desmolase (CYP11A1)
Therapeutic Target Database, successful target

Gene: CYP11A1
Synonyms: P450(scc); Cytochrome P450(scc); Cytochrome P450 11A1; Cholesterol side-chain cleavage enzyme, mitochondrial; CYPXIA1; CYP11A
Class: Paired donor oxygen oxidoreductase
EC number: EC 1.14.15.6
Function: Catalyzes the side-chain cleavage reaction of cholesterol to pregnenolone, the precursor of most steroid hormones.

Drugs by highest clinical status
Approved: Aminoglutethimide (inhibitor)
Phase 1/2: MK-5684
Investigative: 3-(4-Amino-phenyl)-3-pentyl-piperidine-2,6-dione (inhibitor); 3-(4-Amino-phenyl)-3-butyl-piperidine-2,6-dione (inhibitor)
